Organism: Arabidopsis thaliana
Source: Gene Ontology annotations
Aspect: molecular function
Evidence codes: IEA electronic annotation

Genes annotated directly (2):
- AT3G07670 (Rubisco methyltransferase family protein): enables, IEA
- LSMT-L (Rubisco methyltransferase family protein): enables, IEA

GO term: [ribulose-bisphosphate carboxylase]-lysine N-methyltransferase activity
Catalysis of the reaction: S-adenosyl-L-methionine + [ribulose-1,5-bisphosphate carboxylase]-lysine = S-adenosyl-L-homocysteine + [ribulose-1,5-bisphosphate carboxylase]-N6-methyl-L-lysine.
Identifier: GO:0030785
Parent terms: is a S-adenosylmethionine-dependent methyltransferase activity
